# purine-specific nucleoside:sodium symporter activity

Organism: Rattus norvegicus
Source: Gene Ontology annotations
Aspect: molecular function
Evidence codes: IBA biological aspect of ancestor; ISO sequence orthology

Enables the transfer of a solute or solutes from one side of a membrane to the other according to the reaction: purine(out) + Na+(out) = nucleoside(in) + Na+(in).

Genes annotated directly (1):
- Slc28a3 (solute carrier family 28 member 3): enables, IBA; ISO

Identifier: GO:0015390
Parent terms: is a solute:sodium symporter activity
